NUP37 (Homo sapiens): relations recorded in curated interaction databases

NUP37 interacts with AHCTF1 (IntAct/BioGRID) [PMID 17098863, 24315095, 24981860]; ALK (IntAct/BioGRID) [PMID 35384245]; BRCA1 (BioGRID) [PMID 34591612]; CANX (IntAct/BioGRID) [PMID 29568061]; CASP6 (IntAct) [PMID 32814053]; CCDC183 (BioGRID) [PMID 26186194]; CETN2 (BioGRID) [PMID 18172010]; CIT (BioGRID) [PMID 31586073]; CLIP1 (BioGRID) [PMID 35271311]; CLSTN2 (BioGRID) [PMID 33961781]; COMTD1 (BioGRID) [PMID 26186194, 33961781]; ECT2 (BioGRID) [PMID 31586073]; ESR1 (IntAct/BioGRID) [PMID 31527615]; FBXO32 (BioGRID) [PMID 33462405]; FLT4 (IntAct/BioGRID) [PMID 35384245]; H2BC21 (BioGRID) [PMID 35271311]; HTRA2 (IntAct/BioGRID) [PMID 31617661]; HYOU1 (BioGRID) [PMID 22939629]; IFI16 (BioGRID) [PMID 25693804]; IMMP1L (IntAct/BioGRID) [PMID 31617661]; IMMP2L (IntAct/BioGRID) [PMID 31617661]; KIF14 (BioGRID) [PMID 31586073]; KIF20A (BioGRID) [PMID 31586073]; KPNB1 (IntAct/BioGRID) [PMID 26496610]; LAMP2 (IntAct) [PMID 32814053].
NUP37 interacts with LMNA (IntAct/BioGRID) [PMID 29568061]; LNX1 (BioGRID) [PMID 22889411]; LSM14A (IntAct/BioGRID) [PMID 24981860]; MADD (IntAct/BioGRID) [PMID 30021884]; MAPRE1 (BioGRID) [PMID 35271311]; NKX2-1 (BioGRID) [PMID 28192407]; NUP107 (IntAct/BioGRID) [PMID 15146057, 17360435, 20676042, 24315095, 24981860, 26344197 and 2 more]; NUP133 (IntAct/BioGRID) [PMID 15146057, 24315095, 24981860, 33961781, 35831314]; NUP153 (IntAct/BioGRID) [PMID 26496610]; NUP160 (IntAct/BioGRID) [PMID 22955883, 24315095, 24981860, 35831314]; NUP35 (BioGRID) [PMID 32344865]; NUP43 (IntAct/BioGRID/HPRD) [PMID 15146057, 24315095, 24981860, 26186194, 28514442, 33961781 and 1 more]; NUP85 (IntAct/BioGRID) [PMID 15146057, 24315095, 24981860, 35831314]; NUP98 (IntAct/BioGRID) [PMID 24981860, 35831314]; NUPR1 (BioGRID) [PMID 32780723]; PABPN1 (IntAct/BioGRID) [PMID 24981860]; PLEKHA4 (BioGRID) [PMID 31091453]; PNKD (BioGRID) [PMID 26186194]; PRC1 (BioGRID) [PMID 31586073]; PRKN (BioGRID) [PMID 35256949]; PTPN1 (BioGRID) [PMID 32877691]; RAN (BioGRID) [PMID 35271311]; RANBP1 (BioGRID) [PMID 35271311]; RECQL4 (BioGRID) [PMID 29229926]; RPS27A (BioGRID) [PMID 24981860].
NUP37 interacts with SEC13 (IntAct/BioGRID) [PMID 15146057, 24315095, 24981860, 26186194, 27194810, 28514442 and 3 more]; SEH1L (IntAct/BioGRID) [PMID 22863883, 24315095, 26496610, 35831314]; SIRT6 (BioGRID) [PMID 34244565]; SNW1 (IntAct/BioGRID) [PMID 20467437]; SRSF10 (IntAct/BioGRID) [PMID 24981860]; SRSF9 (IntAct/BioGRID) [PMID 24981860]; TGFBR1 (BIND/HPRD) [PMID 15761153]; TNIP2 (BioGRID) [PMID 27609421]; TPR (IntAct) [PMID 27194810]; TRIM67 (BioGRID) [PMID 36215168]; UBA52 (IntAct/BioGRID) [PMID 24981860]; UBB (BioGRID) [PMID 24981860]; UBC (BioGRID) [PMID 16196087, 24981860]; UBE2I (IntAct/BioGRID) [PMID 26496610]; ZRANB1 (BioGRID) [PMID 35944360].
NUP37 is in a complex with AAAS (IntAct) [PMID 12791264, 14681455, 23090414, 24315095, 26416747, 27016207 and 3 more]; AHCTF1 (IntAct) [PMID 12791264, 14681455, 23090414, 24315095, 26416747, 27016207 and 3 more]; GLE1 (IntAct) [PMID 12791264, 14681455, 23090414, 24315095, 26416747, 27016207 and 3 more]; NDC1 (IntAct) [PMID 12791264, 14681455, 23090414, 24315095, 26416747, 27016207 and 3 more]; NUP107 (IntAct/CORUM) [PMID 12791264, 14681455, 15146057, 23090414, 24315095, 26416747 and 4 more]; NUP133 (IntAct/CORUM) [PMID 12791264, 14681455, 15146057, 23090414, 24315095, 26416747 and 4 more]; NUP153 (IntAct) [PMID 12791264, 14681455, 23090414, 24315095, 26416747, 27016207 and 3 more]; NUP155 (IntAct) [PMID 12791264, 14681455, 23090414, 24315095, 26416747, 27016207 and 3 more]; NUP160 (IntAct/CORUM) [PMID 12791264, 14681455, 15146057, 23090414, 24315095, 26416747 and 4 more]; NUP188 (IntAct) [PMID 12791264, 14681455, 23090414, 24315095, 26416747, 27016207 and 3 more]; NUP205 (IntAct) [PMID 12791264, 14681455, 23090414, 24315095, 26416747, 27016207 and 3 more]; NUP210 (IntAct) [PMID 12791264, 14681455, 23090414, 24315095, 26416747, 27016207 and 3 more]; NUP214 (IntAct) [PMID 12791264, 14681455, 23090414, 24315095, 26416747, 27016207 and 3 more]; NUP35 (IntAct) [PMID 12791264, 14681455, 23090414, 24315095, 26416747, 27016207 and 3 more]; NUP42 (IntAct) [PMID 12791264, 14681455, 23090414, 24315095, 26416747, 27016207 and 3 more]; NUP43 (IntAct/CORUM) [PMID 12791264, 14681455, 15146057, 23090414, 24315095, 26416747 and 4 more]; NUP50 (IntAct) [PMID 12791264, 14681455, 23090414, 24315095, 26416747, 27016207 and 3 more]; NUP54 (IntAct) [PMID 12791264, 14681455, 23090414, 24315095, 26416747, 27016207 and 3 more]; NUP58 (IntAct) [PMID 12791264, 14681455, 23090414, 24315095, 26416747, 27016207 and 3 more]; NUP62 (IntAct) [PMID 12791264, 14681455, 23090414, 24315095, 26416747, 27016207 and 3 more]; NUP85 (IntAct/CORUM) [PMID 12791264, 14681455, 15146057, 23090414, 24315095, 26416747 and 4 more]; NUP88 (IntAct) [PMID 12791264, 14681455, 23090414, 24315095, 26416747, 27016207 and 3 more]; NUP93 (IntAct) [PMID 12791264, 14681455, 23090414, 24315095, 26416747, 27016207 and 3 more]; NUP98 (CORUM) [PMID 15146057]; POM121 (IntAct) [PMID 12791264, 14681455, 23090414, 24315095, 26416747, 27016207 and 3 more].
NUP37 is in a complex with RAE1 (IntAct) [PMID 12791264, 14681455, 23090414, 24315095, 26416747, 27016207 and 3 more]; RANBP2 (IntAct) [PMID 12791264, 14681455, 23090414, 24315095, 26416747, 27016207 and 3 more]; SEC13 (IntAct/CORUM) [PMID 12791264, 14681455, 15146057, 23090414, 24315095, 26416747 and 4 more]; SEH1L (IntAct/CORUM) [PMID 12791264, 14681455, 15146057, 23090414, 24315095, 26416747 and 4 more]; TPR (IntAct) [PMID 12791264, 14681455, 23090414, 24315095, 26416747, 27016207 and 3 more].